Disease: Urofacial Syndrome 2
Species: Homo sapiens
Database: Rat Genome Database disease ontology annotations
Identifier: DOID:9000436
Synonyms: LRIG2-RELATED CONDITION; UFS2
Parent terms: is a urofacial syndrome
Evidence codes: IAGP association of genotype and phenotype

Genes annotated directly (1):
- LRIG2 (leucine rich repeats and immunoglobulin like domains 2): IAGP from ClinVar; IAGP from OMIM; IAGP from ClinVar PMID:25741868; 1 more
